Relations of Homo sapiens LRP1 in curated interaction databases, through Pathway Commons

LRP1 interacts with A2M (BioGRID/HPRD) [PMID 10652313, 15226301]; ALG3 (IntAct) [PMID 29547901]; ANAPC10 (BioGRID/HPRD) [PMID 10827173]; ANKRD36B (BioGRID) [PMID 33961781]; ANKS1B (BioGRID) [PMID 20205790]; ANXA6 (HPRD) [PMID 15226301]; APBA2 (BioGRID/HPRD) [PMID 10827173]; APBB1 (IntAct/BioGRID/HPRD) [PMID 9837937, 21968187, 24284412]; APOE (IntAct/BioGRID/HPRD) [PMID 2779654, 11421580, 15182176, 20030366]; APP (IntAct/BioGRID/HPRD) [PMID 12212791, 19251705, 21968187, 32814053]; BACE1 (HPRD) [PMID 15749709]; BCKDHB (IntAct/BioGRID) [PMID 28514442, 33961781]; BDNF (BioGRID) [PMID 7537086]; BLMH (IntAct) [PMID 32814053]; BRD1 (BioGRID) [PMID 31753913]; C1QA (IntAct) [PMID 21054788]; C1QB (IntAct) [PMID 21054788]; C1QC (IntAct) [PMID 21054788]; C3 (HPRD) [PMID 10608878]; C4BPA (HPRD) [PMID 11705989]; CACNA1A (IntAct/BioGRID) [PMID 21078624]; CALCR (BioGRID) [PMID 12821648]; CALR (BioGRID/HPRD) [PMID 14980518]; CANX (BioGRID/HPRD) [PMID 14980518]; CAV1 (HPRD) [PMID 14593097].
LRP1 interacts with CC2D1A (BioGRID) [PMID 20205790]; CCN2 (HPRD) [PMID 14585398]; CD81 (IntAct) [PMID 32900848]; CD82 (HPRD) [PMID 9804823]; CFTR (IntAct) [PMID 36012204]; CHFR (BioGRID) [PMID 23241409]; CLU (BioGRID) [PMID 31273033]; COPS5 (BioGRID) [PMID 23926111]; CSK (IntAct) [PMID 21968187]; CTSG (BIND/HPRD) [PMID 15131125]; CUBN (BioGRID/HPRD) [PMID 17124247]; CUL3 (BioGRID) [PMID 35563538]; DAB1 (BioGRID/HPRD) [PMID 9837937, 10827173]; DAB2 (BioGRID) [PMID 11247302]; DDX19B (BioGRID) [PMID 33961781]; DIAPH1 (IntAct/BioGRID) [PMID 26496610]; DLG4 (IntAct/DIP/BioGRID/HPRD) [PMID 10827173, 17360663]; DUSP10 (BioGRID) [PMID 28675297]; EGFR (IntAct/BioGRID) [PMID 24658140, 25402006, 28065597, 31980649]; ELANE (BIND/HPRD) [PMID 15131125]; ERAL1 (IntAct/BioGRID) [PMID 28514442]; ERFE (IntAct/BioGRID) [PMID 28514442, 33961781]; F8 (BioGRID/HPRD) [PMID 12522143]; F9 (BioGRID/HPRD) [PMID 12522212]; FBXO6 (BioGRID) [PMID 22268729, 32409323].
LRP1 interacts with FCN2 (IntAct) [PMID 21054788]; FOXB1 (IntAct/BioGRID) [PMID 25609649]; FOXF1 (BioGRID) [PMID 33961781]; FOXF2 (IntAct/BioGRID) [PMID 28514442, 33961781]; FURIN (HPRD) [PMID 8546712]; FZR1 (BioGRID) [PMID 33306668]; GATB (IntAct/BioGRID) [PMID 28514442, 33961781]; GCNT1 (IntAct/BioGRID) [PMID 28514442, 33961781]; GFPT1 (IntAct/BioGRID) [PMID 28514442]; GFPT2 (IntAct/BioGRID) [PMID 28514442, 33961781]; GIPC1 (BioGRID/HPRD) [PMID 10827173]; GLI3 (BioGRID) [PMID 33961781]; GLMP (IntAct/BioGRID) [PMID 28514442]; GNB2 (IntAct/BioGRID) [PMID 28514442]; GRIN2A (IntAct/DIP) [PMID 17360663]; GSS (IntAct) [PMID 20472562]; GTPBP1 (HPRD) [PMID 9820815]; GULP1 (BioGRID/HPRD) [PMID 11729193]; HARS2 (IntAct/BioGRID) [PMID 28514442, 33961781]; HASPIN (IntAct/BioGRID) [PMID 28514442, 33961781]; HK1 (BioGRID) [PMID 31536960]; HNRNPDL (BioGRID) [PMID 20205790]; HNRNPL (BioGRID) [PMID 28611215]; HOXA4 (BioGRID) [PMID 33961781]; HSCB (IntAct/BioGRID) [PMID 28380382].
LRP1 interacts with HSP90AA1 (IntAct/BioGRID) [PMID 20558745, 31273033]; HSP90B1 (HPRD) [PMID 11861214]; HSPA5 (IntAct/BioGRID) [PMID 28514442, 33961781]; HSPA8 (BioGRID) [PMID 32687490]; INTS6 (IntAct/BioGRID) [PMID 28514442, 33961781]; ITGB1BP1 (BioGRID/HPRD) [PMID 10827173]; KAT5 (BioGRID/HPRD) [PMID 12888553]; KCTD18 (IntAct/BioGRID) [PMID 28514442, 33961781]; LCOR (IntAct/BioGRID) [PMID 28514442, 33961781]; LGALS9 (IntAct/BioGRID) [PMID 28514442]; LIPC (BioGRID/HPRD) [PMID 7721852]; LOXL2 (IntAct/BioGRID) [PMID 28514442, 33961781]; LPL (BioGRID/HPRD) [PMID 1281473, 7510694, 7989348]; LRPAP1 (BIND/IntAct/BioGRID/HPRD) [PMID 1374383, 8703036, 10747918, 11735425, 16101684, 17326667 and 3 more]; LTF (HPRD) [PMID 1464627]; MAP2K7 (IntAct/BioGRID) [PMID 28514442]; MAPK8IP1 (BioGRID/HPRD) [PMID 10827173, 20205790]; MAPK8IP2 (BioGRID/HPRD) [PMID 10827173]; MAPRE1 (BioGRID) [PMID 20205790]; MBL2 (IntAct) [PMID 21054788]; MDK (BioGRID/HPRD) [PMID 10772929]; MELK (IntAct/BioGRID) [PMID 32707033]; MMP13 (HPRD) [PMID 10514495]; MMP14 (BioGRID/HPRD) [PMID 14645246]; MMP15 (HPRD) [PMID 14645246].
LRP1 interacts with MMP16 (HPRD) [PMID 14645246]; MMP17 (HPRD) [PMID 14645246]; MMP9 (HPRD) [PMID 11279011]; MTDH (BioGRID) [PMID 22199357]; MTG2 (IntAct/BioGRID) [PMID 28514442, 33961781]; MTNAP1 (IntAct/BioGRID) [PMID 28514442, 33961781]; MTO1 (IntAct/BioGRID) [PMID 28514442, 33961781]; MTPAP (IntAct/BioGRID) [PMID 28514442, 33961781]; NGF (BioGRID) [PMID 7537086]; NME4 (IntAct/BioGRID) [PMID 28514442, 33961781]; NOCT (IntAct/BioGRID) [PMID 28514442, 33961781]; NOS1AP (BioGRID/HPRD) [PMID 10827173]; NOTCH3 (IntAct) [PMID 20472562]; NPC2 (IntAct/BioGRID) [PMID 28514442]; NPRL3 (IntAct/BioGRID) [PMID 28514442, 33961781]; NTF3 (BioGRID) [PMID 7537086]; NTF4 (BioGRID) [PMID 7537086]; NXPH4 (BioGRID) [PMID 33961781]; PC (IntAct/BioGRID) [PMID 28514442]; PCSK5 (BioGRID) [PMID 33961781]; PDGFB (BioGRID/HPRD) [PMID 11854294]; PDIA2 (BioGRID) [PMID 14980518]; PID1 (BioGRID/HPRD) [PMID 17124247, 20205790]; PLAT (BioGRID/HPRD) [PMID 1502153, 10632583]; PLAUR (BioGRID/HPRD) [PMID 11359936].
LRP1 interacts with PRKACA (HPRD) [PMID 11158305]; PRKCA (BioGRID) [PMID 17974965]; PRKN (BioGRID) [PMID 35509820]; PTCD2 (IntAct/BioGRID) [PMID 28514442]; PTGES2 (IntAct/BioGRID) [PMID 28514442]; PTPN11 (BioGRID) [PMID 23922991]; PXN (BIND) [PMID 15163412]; RAB11A (BioGRID) [PMID 34079125]; RAB39B (BioGRID) [PMID 33961781]; RAB4A (BioGRID) [PMID 34079125]; RANBP9 (BioGRID) [PMID 19251705]; RBM11 (IntAct) [PMID 35914814]; RIC8B (BioGRID) [PMID 20205790]; RNF4 (BioGRID) [PMID 29180619]; RPL23 (IntAct/BioGRID) [PMID 28514442, 33961781]; RPUSD3 (IntAct/BioGRID) [PMID 28514442, 33961781]; RTEL1 (IntAct/BioGRID) [PMID 28514442]; S100B (IntAct) [PMID 32814053]; SAMD1 (IntAct/BioGRID) [PMID 28514442, 33961781]; SCN3A (BioGRID/HPRD) [PMID 10827173]; SENP1 (IntAct/BioGRID) [PMID 28514442, 33961781]; SERPINA1 (BIND/HPRD) [PMID 15131125]; SERPINA3 (BIND) [PMID 15131125]; SERPINE1 (BioGRID/HPRD) [PMID 15001579]; SHC1 (BioGRID/HPRD) [PMID 11854294, 12789267].
LRP1 interacts with SKIL (IntAct/BioGRID/HPRD) [PMID 15231748]; SLC25A23 (IntAct/BioGRID) [PMID 28514442, 33961781]; SLC25A25 (IntAct/BioGRID) [PMID 28514442, 33961781]; SLC25A30 (IntAct/BioGRID) [PMID 28514442, 33961781]; SLC25A5 (BioGRID) [PMID 33961781]; SLC25A6 (IntAct/BioGRID) [PMID 28514442, 33961781]; SLC26A6 (IntAct/BioGRID) [PMID 28514442]; SMOC1 (IntAct/BioGRID) [PMID 28514442]; SNRNP70 (BioGRID) [PMID 20205790]; SNX17 (BioGRID/HPRD) [PMID 12169628]; SRC (BioGRID/HPRD) [PMID 11854294, 12789267]; STUB1 (IntAct) [PMID 32814053]; SYK (IntAct) [PMID 32814053]; SYNJ2BP (BioGRID/HPRD) [PMID 10827173]; TCAF1 (IntAct/BioGRID) [PMID 28514442]; TGOLN2 (BioGRID) [PMID 35696571]; THBS1 (BioGRID/HPRD) [PMID 7775583, 9045712, 14991768]; TIMP1 (HPRD) [PMID 11279011]; TNKS (IntAct/BioGRID) [PMID 28514442, 33961781]; TNKS2 (IntAct/BioGRID) [PMID 28514442, 33961781]; TP53 (IntAct/BioGRID) [PMID 34591612]; TRIM37 (BioGRID) [PMID 32908313]; TRIM67 (BioGRID) [PMID 36215168]; TRMT44 (BioGRID) [PMID 33961781]; TRO (BioGRID) [PMID 33961781].
LRP1 interacts with TUBA1A (IntAct/BioGRID) [PMID 28514442, 33961781]; TUBA1C (BioGRID) [PMID 33961781]; TUBA4A (IntAct/BioGRID) [PMID 28514442, 33961781]; TUBB2A (IntAct/BioGRID) [PMID 28514442, 33961781]; TUBB2B (IntAct/BioGRID) [PMID 28514442]; TUBB3 (IntAct/BioGRID) [PMID 28514442, 33961781]; TUBB4A (IntAct/BioGRID) [PMID 28514442, 33961781]; TUBB4B (IntAct/BioGRID) [PMID 28514442, 33961781]; TUBB8 (IntAct/BioGRID) [PMID 28514442, 33961781]; USP3 (IntAct/BioGRID) [PMID 19615732]; VCL (BIND) [PMID 15163412]; VDAC2 (BioGRID) [PMID 31536960]; VIRMA (BioGRID) [PMID 29507755]; VPS29 (IntAct) [PMID 32814053]; WDR76 (BioGRID) [PMID 31353912]; WNT3A (HPRD) [PMID 14739301]; YWHAG (IntAct) [PMID 17353931]; ZFP41 (IntAct/BioGRID) [PMID 26186194, 28514442, 33961781]; ZRANB1 (BioGRID) [PMID 35944360].
LRP1 is in a complex with A2M (CORUM) [PMID 15226301]; ANXA6 (CORUM) [PMID 15226301]; APBB1 (CORUM) [PMID 15115822]; APP (CORUM) [PMID 15115822]; CD44 (CORUM) [PMID 22711991]; MMP9 (CORUM) [PMID 11279011]; TIMP1 (CORUM) [PMID 11279011].